Disease: spermatogenic failure 94
Species: Rattus norvegicus
Database: Rat Genome Database disease ontology annotations
Description: A spermatogenic failure characterized by multiple morphologic abnormalities of the sperm flagella and markedly reduced progressive sperm motility that has material basis in homozygous mutation in the CCDC146 gene on chromosome 7q11.23.
Identifier: DOID:0070593
Synonyms: SPGF94
Parent terms: is a autosomal recessive disease; is a spermatogenic failure
Evidence codes: ISO sequence orthology

Genes annotated directly (1):
- Ccdc146 (coiled-coil domain containing 146): ISO from OMIM; ISO from ClinVar PMID:25741868
